# L-cysteine desulfurase complex

Organism: Dictyostelium discoideum
Source: Gene Ontology annotations
Aspect: cellular component
Evidence codes: IBA biological aspect of ancestor; IEA electronic annotation

A protein complex capable of cysteine desulfurase activity decomposing L-cysteine to L-alanine and sulfur. It belongs to a ubiquitous family of pyridoxal 5-phosphate (PLP)-dependent enzymes.

Genes annotated directly (2):
- DDB_G0279287 (cysteine desulfurase, mitochondrial precursor): part of, IEA
- lyrm4 (LYR motif-containing protein 4): part of, IBA

Identifier: GO:1990221
Parent terms: is a sulfurtransferase complex
